Organism: Homo sapiens
Source: Harmonizome dataset Pathway Commons Protein-Protein Interactions
Set type: interacting protein
Association: protein-protein associations from low-throughput or high-throughput protein-protein interaction data
Measurement: association by data aggregation

Genes (21):
APP CHD4 GSK3B HDAC1 HDAC2 HNF4A KDM1A KIT KITLG MDM2 PPP2CB PPP2R2D PPP6R3 PSMA3 PSMC1 PSMD1 PSMD3 STUB1 TJP2 TP53 UBC

Gene list: SNAI2
snail family zinc finger 2. This gene encodes a member of the Snail family of C2H2-type zinc finger transcription factors. The encoded protein acts as a transcriptional repressor that binds to E-box motifs and is also likely to repress E-cadherin transcription in breast carcinoma. This protein is involved in epithelial-mesenchymal transitions and has antiapoptotic activity. Mutations in this gene may be associated with sporatic cases of neural tube defects. [provided by RefSeq, Jul 2008] (NCBI Entrez Gene Database, 6591)
Link: http://www.ncbi.nlm.nih.gov/gene/6591
